positive regulation of endoplasmic reticulum stress-induced intrinsic apoptotic signaling pathway
Gallus gallus, Gene Ontology annotations

Any process that activates or increases the frequency, rate or extent of an endoplasmic reticulum stress-induced intrinsic apoptotic signaling pathway.

Identifier: GO:1902237
Synonyms: positive regulation of apoptosis in response to ER stress; positive regulation of apoptosis triggered by ER stress; positive regulation of endoplasmic reticulum stress-induced apoptosis; positive regulation of ER stress-induced apoptosis; positive regulation of intrinsic apoptotic signaling pathway in response to endoplasmic reticulum stress; positive regulation of intrinsic apoptotic signaling pathway induced by endoplasmic reticulum stress
Parent terms: is a regulation of endoplasmic reticulum stress-induced intrinsic apoptotic signaling pathway; is a positive regulation of response to endoplasmic reticulum stress; is a positive regulation of intrinsic apoptotic signaling pathway
Regulates: positively regulates intrinsic apoptotic signaling pathway in response to endoplasmic reticulum stress
Aspect: biological process
Evidence codes: IBA biological aspect of ancestor; IEA electronic annotation

Genes annotated directly (2):
- SIRT1 (sirtuin 1): involved in, IEA
- NCK1 (NCK adaptor protein 1): involved in, IBA; IEA
